GO term: glutathione disulfide oxidoreductase activity
Species: Canis lupus familiaris
Database: Gene Ontology annotations
Description: Catalysis of the reaction: 2 glutathione + electron acceptor = glutathione disulfide + electron donor.
Identifier: GO:0015038
Synonyms: glutathione disulphide oxidoreductase activity
Parent terms: is a disulfide oxidoreductase activity
Child terms with annotated genes: glutathione-disulfide reductase (NADPH) activity (4); glutathione dehydrogenase (ascorbate) activity (6)
Aspect: molecular function
Evidence codes: IBA biological aspect of ancestor; IEA electronic annotation

Genes annotated directly (1):
- GLRX (glutaredoxin): enables, IBA; IEA

Further genes annotated to more specific terms (10):
A0A8I3MPJ5, A0A8I3NWL4, A0A8I3NY67, GSR, GSTO1, GSTO2, LOC119870527, TXNRD1, TXNRD2, TXNRD3
